protein-containing complex localization
Macaca mulatta, Gene Ontology annotations

A localization process that acts on a protein complex; the complex is transported to, or maintained in, a specific location.

Identifier: GO:0031503
Synonyms: establishment and maintenance of protein complex localization; protein complex localisation
Parent terms: is a macromolecule localization
Child terms with annotated genes: proteasome localization (1); gamma-tubulin complex localization (2); chromosome passenger complex localization to spindle midzone (1); nuclear pore localization (5); chromosome passenger complex localization to kinetochore (1); neurotransmitter receptor transport (17); neurotransmitter receptor localization to postsynaptic specialization membrane (16); protein-containing complex localization to centriolar satellite (2); intramanchette transport (1)
Aspect: biological process
Evidence codes: IEA electronic annotation

Genes annotated directly: involved in, IEA (6):
- DLG1 (discs large MAGUK scaffold protein 1)
- NACC2 (NACC family member 2)
- MIOS (meiosis regulator for oocyte development)
- EZR (ezrin)
- AKAP9 (A-kinase anchoring protein 9)
- SMAD7 (SMAD family member 7)

Further genes annotated to more specific terms (44):
- A0A1D5QGH4
- AP3D1 (adaptor related protein complex 3 subunit delta 1)
- C1QL2 (complement C1q like 2)
- C1QL3 (complement C1q like 3)
- C6H5orf47 (chromosome 6 C5orf47 homolog)
- CACNG2 (calcium voltage-gated channel auxiliary subunit gamma 2)
- CACNG3 (calcium voltage-gated channel auxiliary subunit gamma 3)
- CACNG7 (calcium voltage-gated channel auxiliary subunit gamma 7)
- CALY (calcyon neuron specific vesicular protein)
- CEP72 (centrosomal protein 72)
- CNIH3 (cornichon family AMPA receptor auxiliary protein 3)
- DLG2 (discs large MAGUK scaffold protein 2)
- DLG4 (discs large MAGUK scaffold protein 4)
- DZIP1 (DAZ interacting zinc finger protein 1)
- ERBB2 (erb-b2 receptor tyrosine kinase 2)
- ERBB4 (erb-b2 receptor tyrosine kinase 4)
- EXOC4 (exocyst complex component 4)
- FXR1 (FMR1 autosomal homolog 1)
- GRIP1 (glutamate receptor interacting protein 1)
- GRIP2 (glutamate receptor interacting protein 2)
- IPO9 (importin 9)
- KLHL21 (kelch like family member 21)
- LGI1 (leucine rich glioma inactivated 1)
- LHFPL4 (LHFPL tetraspan subfamily member 4)
- LMNA (lamin A/C)
- LMNB1 (lamin B1)
- LMNB2 (lamin B2)
- LRRC7 (leucine rich repeat containing 7)
- MZT1 (mitotic spindle organizing protein 1)
- NDC1 (NDC1 transmembrane nucleoporin)
- NETO1 (neuropilin and tolloid like 1)
- NETO2 (neuropilin and tolloid like 2)
- NSG1 (neuronal vesicle trafficking associated 1)
- PCM1 (pericentriolar material 1)
- RAB11A (RAB11A, member RAS oncogene family)
- RAB27A (RAB27A, member RAS oncogene family)
- RAB8A (RAB8A, member RAS oncogene family)
- RAPSN (receptor associated protein of the synapse)
- RCC2 (regulator of chromosome condensation 2)
- SACM1L (SAC1 like phosphatidylinositide phosphatase)
- SNAP47 (synaptosome associated protein 47)
- SPAG17 (sperm associated antigen 17)
- STX3 (syntaxin 3)
- VPS35 (VPS35 retromer complex component)
